PMC10378680__F5
Homo sapiens, Harmonizome dataset PFOCR Pathway Figure Associations 2024

The Piezo1 Mechanosensitive Channel in Heart Failure (Pathway Figure Optical Character Recognition, )

Study: PMC10378680
Link: https://pfocr.wikipathways.org/figures/PMC10378680__F5.html
Set type: pathway
Association: protein-pathway associations extracted from figures in published literature
Measurement: association by literature curation

Genes (7):
CCR2 CD4 IL10 IL1B IL6 PIEZO1 TGFB1
